# autosomal recessive intellectual developmental disorder 46

Organism: Danio rerio
Source: Alliance of Genome Resources disease annotations
Evidence codes: IEA electronic annotation

An autosomal recessive intellectual developmental disorder that has material basis in homozygous mutation in the NDST1 gene on chromosome 5q33.

Associated genes (2):
- ndst1a (N-deacetylase/N-sulfotransferase (heparan glucosaminyl) 1a): implicated via orthology, IEA based on NDST1 (Hsa)
- ndst1b (N-deacetylase/N-sulfotransferase (heparan glucosaminyl) 1b): implicated via orthology, IEA based on NDST1 (Hsa)

Identifier: DOID:0081210
Synonyms: intellectual disability, autosomal recessive 46; mental retardation, autosomal recessive 46; MRT46; NDST1-RELATED CONDITION
Parent terms: is a autosomal recessive intellectual developmental disorder
